# tyrosine catabolic process (GO:0006572)

Organism: Drosophila melanogaster
Source: FlyEnrichr library GO Biological Process GeneRIF
Set type: genes linked to the term through PubMed papers that mention both

Genes (14):
PPO1, Ret, cnk, Ptp69D, pnt, Gfrl, aop, tor, Lar, mav, foxo, N, Abl, ave
